neurotrophin binding
Xenopus tropicalis, Gene Ontology annotations

Binding to a neurotrophin, any of a family of growth factors that prevent apoptosis in neurons and promote nerve growth.

Identifier: GO:0043121
Synonyms: neurotrophic factor binding
Parent terms: is a growth factor binding
Child terms with annotated genes: brain-derived neurotrophic factor binding (1); nerve growth factor binding (2)
Aspect: molecular function
Evidence codes: IBA biological aspect of ancestor

Genes annotated directly (2):
- ntrk1 (neurotrophic receptor tyrosine kinase 1): enables, IBA
- ntrk3 (neurotrophic receptor tyrosine kinase 3): enables, IBA

Further genes annotated to more specific terms (3):
ngfr nradd ntrk2
